# RNA polymerase II, core complex

Organism: Bos taurus
Source: Gene Ontology annotations
Aspect: cellular component
Evidence codes: IBA biological aspect of ancestor; IDA direct assay; IEA electronic annotation; ISS sequence or structural similarity

RNA polymerase II, one of three nuclear DNA-directed RNA polymerases found in all eukaryotes, is a multisubunit complex; typically it produces mRNAs, snoRNAs, and some of the snRNAs. Two large subunits comprise the most conserved portion including the catalytic site and share similarity with other eukaryotic and bacterial multisubunit RNA polymerases. The largest subunit of RNA polymerase II contains an essential carboxyl-terminal domain (CTD) composed of a variable number of heptapeptide repeats (YSPTSPS). The remainder of the complex is composed of smaller subunits (generally ten or more), some of which are also found in RNA polymerases I and III. Although the core is competent to mediate ribonucleic acid synthesis, it requires additional factors to select the appropriate template.

Genes annotated directly (17):
- A0A3Q1LVV9: part of, IBA
- A0A3Q1LYQ0: part of, IEA; IBA
- MYZAP (myocardial zonula adherens protein): part of, IBA
- POLR2A (RNA polymerase II subunit A): part of, IDA PMID:26789250; IBA
- POLR2B (RNA polymerase II subunit B): part of, IDA PMID:26789250; IBA; IEA
- POLR2C (RNA polymerase II subunit C): part of, IDA PMID:26789250; ISS; IBA; IEA
- POLR2D (RNA polymerase II subunit D): part of, IDA PMID:26789250; IBA; IEA
- POLR2E (RNA polymerase II, I and III subunit E): part of, IDA PMID:26789250; IEA; ISS; IBA
- POLR2F (RNA polymerase II, I and III subunit F): part of, IDA PMID:26789250; IEA; ISS; IBA
- POLR2G (RNA polymerase II subunit G): part of, IDA PMID:26789250; IEA; ISS; IBA
- POLR2H (RNA polymerase II, I and III subunit H): part of, IDA PMID:26789250; IBA; IEA
- POLR2I (RNA polymerase II subunit I): part of, IDA PMID:26789250; IBA; IEA; ISS
- POLR2J (RNA polymerase II subunit J): part of, IDA PMID:26789250; IEA; ISS; IBA
- POLR2K (RNA polymerase II, I and III subunit K): part of, IDA PMID:26789250; ISS; IBA; IEA
- POLR2L (RNA polymerase II, I and III subunit L): part of, IDA PMID:26789250; ISS; IBA; IEA
- POLR2M (RNA polymerase II subunit M): part of, IBA; IEA
- TUFT1 (tuftelin 1): part of, IBA

Identifier: GO:0005665
Synonyms: DNA-directed RNA polymerase II, core complex
Parent terms: is a nuclear DNA-directed RNA polymerase complex; part of RNA polymerase II, holoenzyme
